Organism: Homo sapiens
Source: Enrichr library Jensen TISSUES
Set type: genes or proteins expressed in a tissue or cell type
Resource: http://tissues.jensenlab.org/

Genes (15):
BAG1, BAG5, CD4, CD8A, CD99, ENO1, IFNG, IL10, IL4, IMMP1L, PLK1, PUS1, SLC9B1, SRCAP, UPRT

Set: Tachyzoite
